GO term: ribosomal small subunit assembly
Species: Sus scrofa
Database: Gene Ontology annotations
Description: The aggregation, arrangement and bonding together of constituent RNAs and proteins to form the small ribosomal subunit.
Identifier: GO:0000028
Parent terms: is a protein-RNA complex assembly; part of ribosome assembly; part of ribosomal small subunit biogenesis
Child terms with annotated genes: cytosolic small ribosomal subunit assembly (3); mitochondrial small ribosomal subunit assembly (5)
Aspect: biological process
Evidence codes: IBA biological aspect of ancestor; IEA electronic annotation

Genes annotated directly (2):
- ERAL1 (Era like 12S mitochondrial rRNA chaperone 1): involved in, IBA; IEA
- RPSA (ribosomal protein SA): involved in, IBA; IEA

Genes annotated directly: involved in, IBA (6):
- RRP7A (ribosomal RNA processing 7 homolog A)
- A0A8W4FLW0
- PWP2 (PWP2 small subunit processome component)
- RPS14 (ribosomal protein S14)
- A0A8W4F8G1
- RPS28 (ribosomal protein S28)

Further genes annotated to more specific terms (7):
LOC100626988, XRCC5, METTL15, PRKDC, ABT1, TFB1M, METTL17
